Organism: Homo sapiens
Source: miEAA, NPInter mature

microRNAs (4):
- hsa-miR-188-3p
- hsa-miR-204-3p
- hsa-miR-211-3p
- hsa-miR-6866-3p

microRNA set: NONHSAG037086
